PMC11601903-jciinsight-9-175998-s107.pdf-4-GCM2_GCM2
Homo sapiens, Harmonizome dataset Rummagene Transcription Factor Associations 2026

Study: PMC11601903
Set type: transcription factor
Association: gene-transcription factor associations from automated text-mining of biomedical literature
Measurement: association by text-mining

Genes (27):
HNF1A, GNB1, GLB1, GLIS3, GPC3, HOXD13, HBB, HPSE2, HNF4A, GRIP1, GLIS2, HOGA1, GRHPR, HPRT1, GNA11, HPS1, GDNF, HGD, GSN, HDAC8, GLI3, HNF1B, GDF2, GLA, HOXA13,
GNAS, HES7
